mmu-miR-23b-3p
Mus musculus, RegNetwork

Targets (878):
Ddx50, Hsp90b1, Plscr1l1, Zfp420, Plekha2, Pou4f2, Chst2, Wnt16, Pde7a, Slmap, Dip2c, Ipo5, Atxn7l3, Pank4, Gprc5b, Frat2, Pcdha12, Adra2b, Nrxn1, Rnf150, Sgk1, Ube2d1, Upp2, Nr6a1, Dcbld1,
Dicer1, Tmod1, Dach1, Ccin, Igsf8, Rasl10a, Tmem87b, Ywhag, Qki, Ckap5, Gng2, Fhod3, Frat1, Rnf146, Pten, Snx22, Plau, Cfdp1, Kpna4, Cep63, Calcrl, Zfp788, Lgr4, Med12l, Entpd5,
BC051142, Setx, Tmem170, Pcdha9, Fbn1, Cacna1e, Atxn7l3b, Erlin2, Nup50, Mex3c, Rsbn1l, Isca1, Prtg, Hook2, Klhdc1, Slc7a1, Wdr20, Lrrc4, Tlk1, Trim63, Smad4, Casp7, Rfx6, Kmt2b, Ctps1,
Mtmr4, Pak2, Atp6v1b2, Pcdha1, Sec24a, Ppp1r3c, Mapre1, Fbxo9, Sema6d, Trpc3, Calcr, Marcks, Yipf6, Adgrl2, Maf, Mmrn1, Pcdhac2, Zfp945, Fbxo30, Tpm3, Chst7, Set, Naga, Ube2z, Atmin,
Smarcc1, Wbp2, Atp11b, Bcl11b, Deptor, Arhgef25, Dlx1, Rpgrip1l, Dcbld2, Stx3, Lbr, Dlg2, Snrpc, Tceal1, Rsf1, Cdk5r1, Myh2, Nt5dc3, Has2, Zbtb44, Lats1, Zfp518a, BC021891, Zdbf2, Shroom2,
Senp6, Stat6, Rybp, Slco3a1, Prlr, Kcnh1, E330018D03Rik, Mrc2, Slc30a1, Patj, Ptk2b, Lsamp, Rap2b, Col15a1, Kmt5a, Cox14, Ankhd1, Myh1, Pcdha7, Srpk2, Sos1, Thap12, Pcdha6, Bcl2, Zfhx4,
Dnmt3a, Il6ra, Grm1, Nfia, Runx1t1, Zfp458, Ipo8, Slc7a11, Cep350, Ntaq1, BC052040, Capn6, Blcap, Tor1a, Barhl1, Tab3, Msmo1, Sh3pxd2b, Pcdhac1, Sik1, Glce, Chd8, Clec1a, Ccdc160, Hnf4g,
Foxp2, Ebf3, Tmpo, 4930453N24Rik, Mdfic, Pum2, Aff1, Myh4, Gpsm1, Mat2a, Nts, Adhfe1, Mef2c, Ndfip2, Katnal1, Slc6a2, Kdm7a, Synj1, Rc3h2, Tmem101, Elovl4, Zfp820, Gas2, Caprin1, Tnks2,
Lonrf3, Fas, Nacc2, Six2, Dennd1b, Wnk1, Elf2, Epg5, Prrc2b, Tank, Pcdh10, Adgrg2, M6pr, Hdc, Magi1, Hmgb2, Tmem120b, Snx27, Csrnp2, Cemip2, Zbtb43, Eea1, Rer1, Satb2, Pip4k2b,
Lypla1, Rad17, Stat5b, Azin1, Rai14, Asic5, Nkain2, Robo2, Cpd, Tbr1, Pde4b, Rbpms2, Rpl29, Tor2a, Nxph2, Jade1, Ndrg2, Vrk3, Mbtd1, Nfib, Ippk, Tyw2, Mfhas1, Rprd2, Afdn,
Tmed5, Prr14l, Map3k1, Dexi, Celf2, Ino80d, Slc6a14, Naa15, Mab21l2, Fnbp1l, Ngdn, Tet3, Jarid2, Cldn12, Fam234b, Sec23a, Tenm4, Togaram1, Plk3, Irf2, Epas1, Eya1, Rxrg, Zfp386, Ncoa6,
Chst10, Abcb7, Pced1a, Zbtb18, Sumf1, Adamts9, Fam135a, Fshr, Col4a1, Stk38, Diras2, Kcnma1, Ncoa2, Mtf1, Spry2, Wasl, Runx2, Zfp2, Dmrtc2, Btaf1, Spcs2, Pknox1, Hs6st2, Fmnl2, B3galt2,
Cpsf4, Kbtbd8, Zfhx3, Ssr2, Camsap2, Defb6, Gnpda1, Gja1, Rap1b, Frmd5, Irf1, Fbxo32, Foxk1, Chst11, Tmem131l, Nsd2, Macf1, Nrxn3, Gabra3, Golph3l, Zfp292, Slc72a1, Mdh2, Mtm1, Sirpa,
Arhgap31, Adam10, Braf, Tia1, Etf1, Rnf43, Ldhb, St8sia1, Ddx46, Spsb4, Ccnl2, Ppp2r5e, Fmr1, Tril, Dynlt2b, Itsn1, Tnk2, Esrp1, Tnfaip6, BC034902, Tmem64, Prdm1, Pcdha3, Bnip2, Vsnl1,
Azi2, Hycc2, Yes1, Lrrc40, H2-Q10, Mphosph9, Ggnbp2, Met, Phf19, Ttc39b, Zc3h13, Xiap, Defb20, H13, Zc3hc1, Nrgn, Eif3a, Pbx1, Oat, Ano4, Gabrb3, Spock1, Grem2, Fut4, Celf1,
Sirt1, Dmbx1, Arhgef5, Mdfi, Pcdha8, Rrp12, Pik3r3, Lin28b, Thap2, Stk38l, Ccng1, Nacc1, Pcdha11, Zdhhc14, Abi2, Stx12, Slc25a53, Abraxas2, Usp46, Snap25, Elk1, Ydjc, Zfp579, Ece2, Rab39b,
Ctdnep1, Ppif, Tmem87a, Pom121, Idh1, Pcdha10, Erbin, Slc8a1, Plekhh2, Mgat3, Mettl21c, Dhx15, Nf1, Mapre2, Papolg, Sumo1, Madd, Ncr1, Rex2, Zfp395, Arfip1, Ltb4r2, Tnrc6b, Ccm2, Onecut2,
Ca2, Enc1, Triobp, Fam131b, Kcnc1, Trrap, Nipsnap2, Gls, Nek7, Nudt3, Timm8b, Rbm6, Ddx4, Hmgn2, Top2b, Zic1, Mitf, Zeb1, Septin3, Tgfbr3, Dmxl1, Zbtb2, Dab2ip, Ormdl1, B3gnt1,
Zfp943, Zfp655, Zcchc2, Nap1l5, Pfdn5, Rab11fip2, Nuak2, Isca2, Paqr9, Gpm6b, Dnajc6, Krt33a, Gxylt1, Slc20a1, Tead1, Mbnl1, Hdgfl3, Intu, Rbm25, Brcc3, Gap43, Marcksl1, Slc4a4, Ccar1, Camta1,
Zfp697, Kat6a, Lpp, Ndufs4, Gpr22, Tfpi2, Stx17, Ndrg4, Zfp157, BC016579, Picalm, Pitpna, Nufip2, Pbrm1, Pik3cb, Fez2, Cryl1, Ccdc6, Atp6v1e1, G3bp2, Kcnip4, Pkp4, BC055324, Sertad4, Retreg3,
Nefl, Serinc5, Crebzf, Hnrnpa2b1, Poldip2, Tbc1d15, Gria2, Terf2, Whamm, Rsbn1, Mepce, Csnk1g1, Tgif1, Sms, Epgn, Adra2a, Plpbp, Hpgd, Hpse, Lpar1, Ncoa1, Elf4, Myct1, Foxb1, Tusc2,
Elovl6, Nkap, Wdr37, Adamts5, Zfp423, Safb2, Pcsk5, Phactr2, Stard3nl, Ccdc47, Senp7, Akap12, Eps15, Myo9a, Ubap2, Magohb, Srgap3, Tjp1, Sema4b, Zfp148, Cbln1, Smad5, Atxn7, Otud4, Zfp600,
Zyg11b, Tnrc6a, Serf1, Fyb1, Tshz3, Pdia6, Fgf16, Pcdha5, Sys1, Shcbp1l, Hrh3, Suco, Sft2d1, Vkorc1l1, Map4k4, Fnip2, Plagl1, Dnm3, Ascc3, Slc9c1, Maml1, 9030619P08Rik, Slc4a7, Jak1, Npy5r,
Mcfd2, Bet1, Kcnk3, Clcn3, Camk2a, Gpbp1, Adcy1, B3glct, Pvt1, Syncrip, Bmp2k, Znrf3, Magee1, Sec14l1, Nek6, Frem1, Fbxo10, Cadm2, Sbno1, St7l, Elf5, Csnk2a2, Gcc1, Tox3, Setd2,
Ankrd52, Ism1, Ctcf, Etnk1, Fzd7, Map3k5, Mpped2, Krt9, Ints15, Abca1, Cnot2, Atrn, Krit1, Auh, Cblb, Vstm2a, Rock2, Hoxd10, Hic1, Mcm3ap, Vapb, Elovl3, Ube2o, Slc1a1, Ppp1r1c,
Htr2c, Arhgap20, BC051019, Otub1, Erc2, Ret, Rabgap1l, Yap1, Rbm47, Zfp273, Hmgxb4, Tet2, Dock3, Robo1, Rcn1, Rtl1, Mapk1ip1l, Clk3, Trabd2b, Ptpn14, St18, Rft1, Mogs, Cops3, Kitl,
Asb1, Tbc1d9, Cab39, Umod, Cbfa2t2, Kcnk5, Ifi203, Tnrc6c, Socs6, Reep1, 9530068E07Rik, Naa50, Atxn1, Ccdc117, Uqcrfs1, Meis1, Ccnd1, Crlf3, Taok1, Lrig1, Fgf5, Pcdha4, AF529169, Deup1, Fut9,
Cops7a, Asb15, Egln2, Brwd1, Hes1, Apc, Prdm2, Ankfy1, Chuk, Dram2, Aldh1a2, Jazf1, Maml2, Txnrd1, Nin, Lamp1, Bora, Clasp2, Cpeb2, Kpnb1, Fbn2, Alas1, Tmem163, Tnfaip3, Zfp980,
Zbtb16, Zbtb37, Arf6, Qrfpr, Mll2, Ccdc43, Eomes, Cck, Ppp1r13b, Arhgap44, Ell2, Foxa1, Bnip3l, Glyr1, Tanc2, Plekha3, Ccl12, Arpp19, Stk4, Cs, AI597468, Sesn2, Ambn, Ptprg, Lrch1,
Rapgef2, Scaf4, Myo6, Tada1, Lypd6b, Hnrnpu, Vcan, Zfp654, Bex3, Cd163, Galr2, Skp2, Stt3b, Tox, Rtf1, Sh3bgrl, Actr3, Kcnq5, Tmprss11f, Lrp5, Hapstr1, Hoxa1, Agap1, Phf21b, Zfp839,
Smad3, Sox11, Zfp942, Top1, Arhgap11a, Pak6, Hexim1, Etv1, Grk2, Pcdha2, Ktn1, Lhfpl2, Pkdcc, Pigo, 9930012K11Rik, Hoxa3, Rsrp1, Apaf1, Fgf14, Sox6, Gsk3b, Map7d1, Foxo4, Cul3, Nuak1,
Lpgat1, Clint1, Med12, Inpp5a, Zfp428, Tgfb2, Snx5, Kdm4a, Pdgfa, Tent4b, Otub2, Khdrbs2, Btla, Klf3, Atl1, Ctr9, Or51e2, Fzd5, Pcdh19, Atp6v1a, BC017647, Ptp4a2, Ubn2, Npr3, Ptger4,
Fbxo11, Chsy3, Pax9, Slc16a2, Abl2, Snrpb, Fosb, Slc39a10, Cadm1, Ndst1, Tgfbr2, Adamts20, Cxcl12, Dhrs11, Vti1b, Uba6, Cds2, Bcl11a, Lin7c, Nol4l, Pkia, Meis2, Prpf40a, Rras2, Usp24,
Stau2, Lrif1, Ambra1, Lhx4, Klhl18, Stk35, Rgl2, Ifngr2, Ipmk, Hspa12a, Ccl7, Lrrk1, Exoc3l4, Adam19, Elac1, Acvr1c, Lemd3, Asf1a, Adam23, Zbtb34, Cfl2, Wbp4, Ube2d3, Dmrtc1b, Itsn2,
Lmnb1, Prpf4b, Thrap3, Dlgap2, Ihh, Lrch2, Aak1, Trib1, Osbpl8, Kdm6a, Creb1, Aebp2, Rad23b, Eapp, Zfp641, Ctnnbip1, Csnk1g3, Ednrb, Gdap1l1, Ddx5, Zbtb26, Cntn1, Tex55, Tmem127, Rnf20,
Hmga2, Arhgap27, Nkx2-1
